Organism: Macaca mulatta
Source: Gene Ontology annotations
Aspect: molecular function
Evidence codes: IBA biological aspect of ancestor; IEA electronic annotation

Genes annotated directly (5):
- ZNF445 (zinc finger protein 445): enables, IBA; IEA
- WT1 (WT1 transcription factor): enables, IEA
- EGR1 (early growth response 1): enables, IEA
- MACROH2A1 (macroH2A.1 histone): enables, IEA
- MECP2 (methyl-CpG binding protein 2): enables, IEA; IBA

GO term: double-stranded methylated DNA binding
Binding to double-stranded methylated DNA. Methylation of cytosine or adenine in DNA is an important mechanism for establishing stable heritable epigenetic marks.
Identifier: GO:0010385
Parent terms: is a double-stranded DNA binding
